Organism: Rattus norvegicus
Source: Gene Ontology annotations
Aspect: molecular function
Evidence codes: IBA biological aspect of ancestor; IEA electronic annotation; IMP mutant phenotype; ISO sequence orthology

Genes annotated directly (6):
- Itgb8 (integrin subunit beta 8): enables, ISO
- Clec14a (C-type lectin domain containing 14A): enables, IBA; IEA; ISO
- Mepe: enables, IBA
- Itgav (integrin subunit alpha V): enables, IEA; ISO
- Gabbr1 (gamma-aminobutyric acid type B receptor subunit 1): enables, IMP PMID:15304491
- Cd248 (CD248 molecule): enables, IBA

GO term: extracellular matrix protein binding
Binding to a protein that is part of an extracellular matrix.
Identifier: GO:1990430
Parent terms: is a protein binding
